Relations of Homo sapiens POU4F2 in curated interaction databases, through Pathway Commons

POU4F2 interacts with ADAMTSL4 (IntAct/BioGRID) [PMID 32296183]; ALPP (IntAct/BioGRID) [PMID 32296183]; CCN3 (IntAct/BioGRID) [PMID 32296183]; CD46 (IntAct/BioGRID) [PMID 32296183]; CERCAM (IntAct/BioGRID) [PMID 32296183]; CHIC2 (IntAct/BioGRID) [PMID 32296183]; CHRD (IntAct/BioGRID) [PMID 32296183]; CHRDL2 (IntAct/BioGRID) [PMID 32296183]; COL8A1 (IntAct/BioGRID) [PMID 32296183]; CYP21A2 (IntAct/BioGRID) [PMID 32296183]; CYSRT1 (IntAct/BioGRID) [PMID 32296183]; DLX3 (IntAct/BioGRID) [PMID 32296183]; ESR1 (BioGRID/HPRD) [PMID 9448000]; FAM86C1P (IntAct/BioGRID) [PMID 32296183]; GRN (IntAct/BioGRID) [PMID 32296183]; HDHD3 (IntAct/BioGRID) [PMID 32296183]; HIGD2B (IntAct) [PMID 32296183]; IGFBP6 (IntAct/BioGRID) [PMID 32296183]; IGFL1 (IntAct/BioGRID) [PMID 32296183]; INCA1 (IntAct/BioGRID) [PMID 32296183]; KPRP (IntAct/BioGRID) [PMID 32296183]; KRT31 (IntAct/BioGRID) [PMID 32296183]; KRT35 (IntAct/BioGRID) [PMID 32296183]; KRT38 (IntAct/BioGRID) [PMID 32296183]; KRT83 (IntAct/BioGRID) [PMID 32296183].
POU4F2 interacts with KRTAP10-1 (BioGRID) [PMID 32296183]; KRTAP10-11 (IntAct/BioGRID) [PMID 32296183]; KRTAP10-5 (IntAct/BioGRID) [PMID 32296183]; KRTAP10-8 (IntAct/BioGRID) [PMID 32296183]; KRTAP10-9 (IntAct/BioGRID) [PMID 32296183]; KRTAP12-1 (IntAct/BioGRID) [PMID 32296183]; KRTAP12-2 (IntAct/BioGRID) [PMID 32296183]; KRTAP12-3 (IntAct/BioGRID) [PMID 32296183]; KRTAP12-4 (IntAct/BioGRID) [PMID 32296183]; KRTAP13-1 (BioGRID) [PMID 32296183]; KRTAP13-3 (IntAct/BioGRID) [PMID 32296183]; KRTAP19-2 (IntAct/BioGRID) [PMID 32296183]; KRTAP19-6 (IntAct/BioGRID) [PMID 32296183]; KRTAP19-7 (IntAct/BioGRID) [PMID 32296183]; KRTAP21-2 (IntAct/BioGRID) [PMID 32296183]; KRTAP3-2 (IntAct/BioGRID) [PMID 32296183]; KRTAP4-11 (IntAct/BioGRID) [PMID 32296183]; KRTAP4-12 (IntAct/BioGRID) [PMID 32296183]; KRTAP4-2 (IntAct/BioGRID) [PMID 32296183]; KRTAP4-4 (IntAct/BioGRID) [PMID 32296183]; KRTAP4-5 (IntAct/BioGRID) [PMID 32296183]; KRTAP5-11 (IntAct/BioGRID) [PMID 32296183]; KRTAP5-3 (IntAct/BioGRID) [PMID 32296183]; KRTAP5-4 (IntAct/BioGRID) [PMID 32296183]; KRTAP5-6 (IntAct/BioGRID) [PMID 32296183].
POU4F2 interacts with KRTAP5-9 (IntAct/BioGRID) [PMID 32296183]; KRTAP6-1 (IntAct/BioGRID) [PMID 32296183]; KRTAP6-3 (BioGRID) [PMID 32296183]; KRTAP9-2 (IntAct/BioGRID) [PMID 32296183]; KRTAP9-3 (IntAct/BioGRID) [PMID 32296183]; KRTAP9-8 (IntAct/BioGRID) [PMID 32296183]; LCE1C (IntAct/BioGRID) [PMID 32296183]; LCE1F (IntAct/BioGRID) [PMID 32296183]; LCE5A (IntAct/BioGRID) [PMID 32296183]; LCN2 (IntAct/BioGRID) [PMID 32296183]; LGALS13 (IntAct/BioGRID) [PMID 32296183]; LHX2 (IntAct/BioGRID) [PMID 32296183]; LYPD2 (IntAct/BioGRID) [PMID 32296183]; MMADHC (IntAct/BioGRID) [PMID 32296183]; MYC (BIND) [PMID 12808131]; NFKBID (IntAct/BioGRID) [PMID 32296183]; NGFR (BioGRID) [PMID 18378044]; NOTO (IntAct/BioGRID) [PMID 32296183]; NTRK1 (BioGRID) [PMID 18378044]; PCSK5 (IntAct/BioGRID) [PMID 32296183]; PLSCR2 (IntAct/BioGRID) [PMID 32296183]; RBP3 (IntAct/BioGRID) [PMID 32296183]; RBPMS (IntAct/BioGRID) [PMID 32296183]; RGS19 (IntAct/BioGRID) [PMID 32296183]; SEC22A (BioGRID) [PMID 32296183].
POU4F2 interacts with SPRY4 (IntAct/BioGRID) [PMID 32296183]; TAF1 (BIND) [PMID 12808131]; TGFB1 (IntAct/BioGRID) [PMID 32296183]; TRIM42 (IntAct/BioGRID) [PMID 32296183]; VWC2 (IntAct/BioGRID) [PMID 32296183].